# apoptosis: decreased (geraniol)

Organism: Saccharomyces cerevisiae S288C
Source: Saccharomyces Genome Database phenotype annotations

Genes whose perturbation gives this phenotype (1):
- MCA1 (Ca(2+)-dependent cysteine protease MCA1): null, classical genetics, increased viability of the geraniol-treated null mutant relative to wt, as a result of a decrease in PMID:33547564

Parent terms: is a apoptosis: decreased
